# regulation of protein localization to plasma membrane

Organism: Macaca mulatta
Source: Gene Ontology annotations
Aspect: biological process
Evidence codes: IBA biological aspect of ancestor; IEA electronic annotation; ISS sequence or structural similarity

Any process that modulates the frequency, rate or extent of protein localization to plasma membrane.

Genes annotated directly (1):
- AR (androgen receptor): acts upstream of, ISS

Genes annotated directly: involved in, IBA (5):
- CAMK2A (calcium/calmodulin dependent protein kinase II alpha)
- CAMK2B (calcium/calmodulin dependent protein kinase II beta)
- CAMK2D (calcium/calmodulin dependent protein kinase II delta)
- CAMK2G (calcium/calmodulin dependent protein kinase II gamma)
- MAPKAPK3 (MAPK activated protein kinase 3)

Genes annotated directly: involved in, IEA (11):
ACTB, CDK5, LDLRAP1, MMP14, APPL1, INS, SPTBN1, SIRT6, ZDHHC7, ZDHHC2, CLN3

Further genes annotated to more specific terms (75):
- DAB2 (DAB adaptor protein 2)
- CNPY4 (canopy FGF signaling regulator 4)
- WNK3 (WNK lysine deficient protein kinase 3)
- SQSTM1 (sequestosome 1)
- PKDCC (protein kinase domain containing, cytoplasmic)
- PICALM (phosphatidylinositol binding clathrin assembly protein)
- LRP1 (LDL receptor related protein 1)
- EPHA3 (EPH receptor A3)
- KIF5B (kinesin family member 5B)
- A0A5F8AN00
- AP2M1 (adaptor related protein complex 2 subunit mu 1)
- LYPLAL1 (lysophospholipase like 1)
- PID1 (phosphotyrosine interaction domain containing 1)
- AKAP5 (A-kinase anchoring protein 5)
- STAC (SH3 and cysteine rich domain)
- ITGB1 (integrin subunit beta 1)
- PRKCE (protein kinase C epsilon)
- LOC699292
- DPP10 (dipeptidyl peptidase like 10)
- RAMP3 (receptor activity modifying protein 3)
- RHOQ (ras homolog family member Q)
- TMEM59 (transmembrane protein 59)
- RACK1 (receptor for activated C kinase 1)
- NKD2 (NKD inhibitor of WNT signaling pathway 2)
- TREM2 (triggering receptor expressed on myeloid cells 2)
- ARHGEF16 (Rho guanine nucleotide exchange factor 16)
- SFN (stratifin)
- ACSL3 (acyl-CoA synthetase long chain family member 3)
- ATP2C1 (ATPase secretory pathway Ca2+ transporting 1)
- ATP2B4 (ATPase plasma membrane Ca2+ transporting 4)
- WNT3A (Wnt family member 3A)
- LRRC15 (leucine rich repeat containing 15)
- GRIPAP1 (GRIP1 associated protein 1)
- RHOG (ras homolog family member G)
- LYPLA1 (lysophospholipase 1)
- PRNP (prion protein)
- PDPK1 (3-phosphoinositide dependent protein kinase 1)
- PKP1 (plakophilin 1)
- PRKCH (protein kinase C eta)
- RANGRF (RAN guanine nucleotide release factor)
- PPP2R5A (protein phosphatase 2 regulatory subunit B'alpha)
- LGALS3 (galectin 3)
- CLIP3 (CAP-Gly domain containing linker protein 3)
- NUMB (NUMB endocytic adaptor protein)
- STAC2 (SH3 and cysteine rich domain 2)
- VAMP4 (vesicle associated membrane protein 4)
- VIL1 (villin 1)
- STAC3 (SH3 and cysteine rich domain 3)
- TMBIM1 (transmembrane BAX inhibitor motif containing 1)
- EGFR (epidermal growth factor receptor)
- ZDHHC5 (zinc finger DHHC-type palmitoyltransferase 5)
- BCL2L1 (BCL2 like 1)
- PGRMC1 (progesterone receptor membrane component 1)
- PLS1 (plastin 1)
- GPER1 (G protein-coupled estrogen receptor 1)
- CLTC (clathrin heavy chain)
- DLG1 (discs large MAGUK scaffold protein 1)
- DSG1 (desmoglein 1)
- PRKCI (protein kinase C iota)
- PRKACA (protein kinase cAMP-activated catalytic subunit alpha)
- ARHGAP44 (Rho GTPase activating protein 44)
- ABI3 (ABI family member 3)
- TGFB1 (transforming growth factor beta 1)
- STX3 (syntaxin 3)
- WNK4 (WNK lysine deficient protein kinase 4)
- MRAP (melanocortin 2 receptor accessory protein)
- CNST (consortin, connexin sorting protein)
- ITGA3 (integrin subunit alpha 3)
- AGR2 (anterior gradient 2, protein disulphide isomerase family member)
- EPHA2 (EPH receptor A2)
- TNF (tumor necrosis factor)
- CSK (C-terminal Src kinase)
- ARF6 (ADP ribosylation factor 6)
- CIB1 (calcium and integrin binding 1)
- AKT1 (AKT serine/threonine kinase 1)

Identifier: GO:1903076
Synonyms: regulation of protein localization in plasma membrane
Parent terms: is a regulation of protein localization to cell periphery; is a regulation of protein localization to membrane
Regulates: regulates protein localization to plasma membrane
Child terms with annotated genes: regulation of Golgi to plasma membrane protein transport (11); negative regulation of protein localization to plasma membrane (24); positive regulation of protein localization to plasma membrane (51); regulation of endosome to plasma membrane protein transport (3)
